positive regulation of superoxide dismutase activity
Pseudomonas aeruginosa PAO1, Gene Ontology annotations

Any process that activates or increases the frequency, rate or extent of superoxide dismutase activity.

Identifier: GO:1901671
Synonyms: activation of superoxide:superoxide oxidoreductase activity; positive regulation of superoxide:superoxide oxidoreductase activity; up regulation of superoxide dismutase activity; up regulation of superoxide:superoxide oxidoreductase activity; up-regulation of superoxide dismutase activity; up-regulation of superoxide:superoxide oxidoreductase activity
Parent terms: is a positive regulation of oxidoreductase activity; is a regulation of superoxide dismutase activity
Aspect: biological process
Evidence codes: IMP mutant phenotype

Genes annotated directly (1):
- oxyR (transcriptional regulator): involved in, IMP PMID:19926657
